Gene list: Lymphangioleiomyomatosis
Species: Homo sapiens
Database: Enrichr library Rare Diseases AutoRIF ARCHS4 Predictions
Set type: genes associated with a disease
Resource: https://amp.pharm.mssm.edu/geneshot/

Genes (200):
XAB2, B4GALT5, FLII, RAPGEF1, PXDC1, PACSIN2, NDST1, CLPTM1, CENPB, WDR81, UPF1, SEPTIN9, RAB1B, NIBAN2, MGAT4B, CERS2, ARHGAP31, TAOK2, SLC12A4, FAM120A, GRN, LAMP1, TBC1D9B, NAGLU, INPPL1,
CARM1, KDM5C, ABCD1, EIF4G1, SURF4, RPS6KA4, PPARD, SUPT6H, AKT1, NACC1, PRKCSH, PLCB3, RRBP1, LASP1, YKT6, GNAI2, ACTN1, AP3D1, TMEM259, LRP1, RXRA, TMEM214, TPCN1, NELFB, MAFG,
MMP14, LRRC59, SQSTM1, ZDHHC5, KIAA2013, OGFR, FBRS, GANAB, ACTN4, TGOLN2, APH1A, NECTIN2, CD81, ANXA11, MGAT1, ILRUN, SH3BP5L, SBNO2, ABCC1, PICALM, IGF2R, RAB35, MYO9B, ATP13A3, ISY1-RAB43,
GAA, NOP9, PCNX3, GNB2, TMEM127, TIMP2, HEXB, TNFRSF1A, FOSL2, HDLBP, TMEM63B, PIEZO1, MVP, CYFIP1, MINK1, CRTAP, SPSB1, KHNYN, TRIP10, CLCN7, TPM4, INTS1, TSPAN4, DLST, CHPF2,
ZNF865, MOGS, ARHGEF2, GATAD2A, CAPZB, NOTCH2, HNRNPUL1, VASP, DNM2, AKT1S1, U2AF2, ABL1, ARHGEF11, MYH9, WDR1, ZC3H7B, RAD23B, CTSZ, ERF, ATXN7L3, FURIN, ANO6, SCAF1, TOM1, ANKRD52,
NFKB2, ZYX, SZRD1, CTDSP1, TNS3, CANT1, SLC38A10, CTNNA1, GRINA, GAK, MYO1C, BAG6, ARAP1, TTYH3, PLEKHM2, FLNA, BCL3, ANAPC2, OGDH, P4HB, NFE2L1, MAPKAPK2, TICAM1, SEC16A, BLTP2,
PLXND1, PLXNB2, PNPLA6, TPD52L2, CCDC71, NUCB1, SDF4, TBC1D2B, SEC61A1, SNX9, LRP10, PHRF1, UBE2Z, CMTR1, CHMP4B, CEBPB, SMG5, RAB5C, LAMB2, SNX33, ESRRA, TFE3, KLF16, CDC42BPB, LMNA,
MAN2B1, NCOR2, EHD1, TRIM25, TLN1, GNS, SLC4A2, IL13RA1, PRRC2A, EHBP1L1, TMBIM1, CALR, SLC39A7, PPP1R12C, PPP6R1, PKM, REXO1, TRAF7, INF2, EHD4, CAPNS1, CLUH, ELF4, TNIP1, ENG
